Kinase: STK39 (serine/threonine kinase 39)
Species: Homo sapiens
Database: KEA3, PTMsigDB library
Content: substrates from PTMsigDB

Substrates (8):
SLC12A1, SLC12A2, SLC12A3, SLC12A4, SLC12A5, SLC12A6, SLC12A7, SLC4A4
